# rheumatic myocarditis

Organism: Homo sapiens
Source: Alliance of Genome Resources disease annotations
Evidence codes: IEP expression pattern

Associated genes (4):
- VCAM1 (vascular cell adhesion molecule 1): marker, IEP PMID:22987107
- GSN (gelsolin): marker, IEP PMID:25403731
- SELE (selectin E): marker, IEP PMID:22987107
- ICAM1 (intercellular adhesion molecule 1): marker, IEP PMID:22987107

Identifier: DOID:8481
Synonyms: active rheumatic fever with myocarditis; acute rheumatic carditis; acute rheumatic myocarditis; Rheumatic degeneration of myocardium; rheumatic fever with myocarditis; rheumatoid myocarditis
Parent terms: is a rheumatic heart disease; is a bacterial infectious disease; is a myocarditis
